# cephalothin CTD 00005614

Organism: Homo sapiens
Source: Enrichr library DSigDB
Set type: genes related to a drug: targets, kinase assay hits, perturbation signatures and literature links
Resource: http://tanlab.ucdenver.edu/DSigDB/DSigDBv1.0/

Genes (14):
- EHMT2 (euchromatic histone lysine methyltransferase 2)
- ESR1 (estrogen receptor 1)
- POLH (DNA polymerase eta)
- PAFAH2 (platelet activating factor acetylhydrolase 2)
- TP53 (tumor protein p53)
- BAX (BCL2 associated X, apoptosis regulator)
- DNMT1 (DNA methyltransferase 1)
- POLK (DNA polymerase kappa)
- POLI (DNA polymerase iota)
- HSPB1 (heat shock protein family B (small) member 1)
- KDM4A (lysine demethylase 4A)
- CTDSP1 (CTD small phosphatase 1)
- CASP3 (caspase 3)
- WRN (WRN RecQ like helicase)
